Negative Regulation of Protein Serine/Threonine Kinase Activity (GO:0071901)
Homo sapiens, Enrichr library GO Biological Process 2026

Set type: genes annotated to a Gene Ontology biological process
Resource: http://www.geneontology.org/

Genes (23):
- ADIPOQ (adiponectin, C1Q and collagen domain containing)
- AGT (angiotensinogen)
- APC (APC regulator of Wnt signaling pathway)
- CD300A (CD300a molecule)
- CDK5RAP1 (CDK5RAP1 mitochondrial tRNA methylthiotransferase)
- CDK5RAP3 (CDK5 regulatory subunit associated protein 3)
- CDKN2A (cyclin dependent kinase inhibitor 2A)
- DEFB114 (defensin beta 114)
- DUSP7 (dual specificity phosphatase 7)
- GADD45A (growth arrest and DNA damage inducible alpha)
- INCA1 (inhibitor of CDK, cyclin A1 interacting protein 1)
- LATS1 (large tumor suppressor kinase 1)
- LATS2 (large tumor suppressor kinase 2)
- LYN (LYN proto-oncogene, Src family tyrosine kinase)
- NOLC1 (nucleolar and coiled-body phosphoprotein 1)
- PAQR3 (progestin and adipoQ receptor family member 3)
- PKIA (cAMP-dependent protein kinase inhibitor alpha)
- PTPN1 (protein tyrosine phosphatase non-receptor type 1)
- PTPRJ (protein tyrosine phosphatase receptor type J)
- PYCARD (PYD and CARD domain containing)
- RGS14 (regulator of G protein signaling 14)
- STK38 (serine/threonine kinase 38)
- TFAP4 (transcription factor AP-4)
